Organism: Mus musculus
Source: Gene Ontology annotations
Aspect: cellular component
Evidence codes: IBA biological aspect of ancestor; IEA electronic annotation; ISO sequence orthology

Genes annotated directly (4):
- Gle1 (GLE1 RNA export mediator): part of, IBA
- Nup98 (nucleoporin 98): part of, IBA
- Ranbp2 (RAN binding protein 2): part of, ISO; IEA
- Rangap1 (RAN GTPase activating protein 1): part of, ISO

GO term: nuclear pore cytoplasmic filaments
Filamentous extensions on cytoplasmic face of the nuclear pore complex (NPC). In S. cerevisiae, Nup159p, Nup82p, and Nup42p contribute to the cytoplasmic filaments. In vertebrates, Nup358 is a major component.
Identifier: GO:0044614
Synonyms: cytoplasmic fibers of the NPC; cytoplasmic fibers of the nuclear pore complex
Parent terms: is a nuclear protein-containing complex; part of nuclear pore
